Alveolar soft tissue sarcoma
Homo sapiens, Orphanet rare diseases and associated genes

A rare soft tissue sarcoma characterized by a slowly growing, painless space-occupying lesion, composed of large, uniform, epithelioid cells arranged in solid nests and/or alveolar structures, separated by thin, sinusoidal vessels. The tumor mostly affects adolescents and young adults. Early metastasis, most commonly to the lung, bones, and brain, is a characteristic feature and relevant prognostic factor, together with age at presentation and tumor size, while histological features have no prognostic significance.

Identifier: ORPHA:163699
Parent terms: is a Soft tissue sarcoma; is a Pediatric soft tissue sarcoma

Associated genes (2):
- TFE3 (transcription factor binding to IGHM enhancer 3): part of a fusion gene, PMID:21279521
- ASPSCR1 (ASPSCR1 tether for SLC2A4, UBX domain containing): part of a fusion gene, PMID:21279521
